GADD45A (Homo sapiens): relations recorded in MSigDB transcription factor motif sets

GADD45A has its expression controlled by BACH2; FOXF2; GATA1; GFI1; HNF1A; JUN [PMID 25469469]; LEF1; MAFG; NFE2; NFE2L1; ZEB1.